Set: PMC6151027-12864 2018 5080 MOESM3 ESM.xlsx-D1-D3 643 AR-DEGs-Symbol AR
Species: Homo sapiens
Database: Enrichr library Rummagene transcription factors
Study: PMC6151027
Set type: gene sets mined from supplementary tables of open-access papers
Resource: https://rummagene.com/

Genes (642):
NMRK1, PPP4R2, RAB8A, ANGPTL3, MYBL1, LRRC40, PDLIM1, AACS, DECR1, MAN1B1, ABCB9, MEIOB, CES1P1, SPTBN5, NUFIP2, CREBL2, ENPP2, INPP5A, PRELID3A, ZBTB16, SLC27A1, KLF10, UGP2, IP6K2, HAL,
ACLY, DOCK9, HTATIP2, CNPY2, THSD7B, BTG1, NTRK2, SERPINB10, PIGC, STARD5, DCDC2, CCDC92, COL3A1, SLC25A4, ABHD5, SERPINF1, TPPP2, PDK3, PLAGL1, LDB3, MXRA8, FN1, GGT5, TSPAN8, NANP,
BTG2, CP, RXRG, GLCCI1, ADRA1B, F5, CRISPLD1, SLC16A1, EPHA1, HIP1R, LDLRAP1, MAPK6, RHOU, PREX1, ODC1, LPCAT3, TSPAN9, LGALS2, STRIP2, S100A9, UGT1A1, FPGS, POLDIP2, SRGAP1, TP53INP1,
CYP3A5, KIAA1958, ABCG8, MSMO1, NID2, IL18, SLCO2B1, LAMB1, SUCO, GLIPR2, CYP1B1, IFI27L1, FAM162A, DIO3, MC5R, CES1, HSPH1, C1R, NEU2, NAPEPLD, PDLIM5, NDRG1, SEMA6D, ALDH9A1, PIWIL1,
FKBP5, CD151, ECHS1, MLEC, SERPINF2, NIT2, PTDSS1, FDXR, FER1L6, DAPP1, LYN, SORBS1, IRF6, BCKDHB, TRAF7, F2RL1, PCMTD1, IFI27, COL18A1, GRB10, TEN1, PGP, SVIL, ALDOC, ACOX1,
STEAP3, CMBL, NEK3, NSUN3, LGALSL, NTSR1, CTH, ELOVL6, COQ9, CCDC14, CYP2U1, FABP7, SUV39H2, PTH1R, GSTZ1, LIPA, JUN, LGI1, OBSCN, H2AZ1, MBL2, ADA, BCL2A1, SLCO1B1, FHL2,
PALMD, EGR1, CCBE1, RAB20, CNP, RNASET2, IFT80, ABCB1, FAM135A, OSGEPL1, CYP4V2, STAB2, SLC7A2, TLNRD1, SLC2A12, FDFT1, BEND4, MCCC1, LIPC, C1S, SLC16A5, ACADSB, HMOX1, ACBD7, COLEC10,
IRF1, TBPL1, LETM2, ANG, ARHGEF18, ADH1A, SELENOI, SMPD1, CDKN2B, DHCR7, BHLHE41, AKR1A1, PAH, NDUFA10, SGMS1, TMEM204, ESCO1, HERPUD1, TLCD1, ADH1B, LPL, CCN1, CENPV, PGM2, BTBD8,
NEBL, AP1AR, PRSS23, COL8A1, PDZK1P1, CREB3L3, KIAA0930, MVD, PPARG, NCOA7, MAP3K5, SOX9, FADS2, KLHL3, IRS4, DLC1, NUP42, B4GALT6, DNAJC12, CD74, VWF, PRMT3, ABCC8, BCHE, UPP2,
GCAT, CRHBP, TIMP3, DPYD, GNPAT, SLC47A2, E2F7, MPPE1, SCD, NANS, BORCS6, KRT19, AK1, F9, KCTD14, RPS6KA6, FASN, SNAP91, MFSD2A, ST3GAL5, PID1, LNPK, FGFRL1, CCNG2, GNG12,
IGFBP1, GFRA3, PHLDA2, METTL23, PHYHD1, HADHB, ADH1C, PDK4, SYPL1, GPT2, FAM20A, CORO2A, DOCK7, LDHB, TM4SF4, FADS1, CPN1, ACACA, PRKCD, PPP1R3B, IFRD1, KYNU, LCAT, ABCG5, COA7,
ME1, DUSP23, MPP1, PMEPA1, DHRS3, KCNJ8, LIMD1, RAB5A, TTR, LAPTM4B, SLC38A4, OSMR, LAMP2, EHHADH, CA13, FNIP1, ASS1, CCDC57, PISD, GATA5, EIF4EBP1, C8B, QSOX2, UBALD1, PPARGC1A,
PER3, PDCD4, NXNL2, CDC42EP3, SLC41A3, FGA, CRHR2, PTGDS, GARNL3, SPEG, RIMBP2, PCYOX1, REEP5, FN3K, TCIRG1, CYP3A43, DHCR24, PANK1, ORMDL1, SLC39A8, SLC25A47, TAP2, UBE3C, MASP2, UBXN2A,
SH3KBP1, TIMM17A, HDAC9, VSNL1, PLXNA4, REPS2, ZHX1, CYFIP2, GPAM, ELOVL2, SKIL, VIPR1, PLCXD1, EHBP1, FRK, GCNT2, SMPDL3A, SLC6A12, ATP1B3, BNIP3, MMADHC, KAT2B, NEDD4, FICD, GPR39,
AMD1, SULT1B1, KLHL2, VPS13D, KLHL42, RAB11FIP4, C1QTNF9, TSR1, GNG10, IGDCC4, S100A10, RTN4, PROZ, PNPLA3, TINAG, ABCA8, GALC, SDC1, DNAJB9, ZDHHC21, DTNA, LECT2, HMGCLL1, FBLN1, FAM53A,
FBH1, MPC1, SLC37A4, MCCC2, HMGCL, ITGBL1, ANGPTL4, FAM110B, TBC1D30, FGF19, TRAPPC10, WBP1L, ELF3, SOX8, DRAM1, SGK2, HSD17B7, VPS33B, EGFR, HPGDS, MAN2B2, SLC2A3, METTL22, LHFPL5, ANLN,
RDH12, FGFR3, NAAA, GLTP, NSDHL, MYH15, AGAP3, SRPK2, PPARD, CAMK2D, JMJD6, MTUS1, CFAP36, C8G, NRSN1, SELENOP, LSS, MMP1, ELOVL5, ADCY5, RMI2, TENM2, BRINP1, BACH1, LDLR,
UCHL1, MGARP, TMCC2, L3HYPDH, ADSL, HSP90AB1, AKR1D1, TBC1D8, KLF6, TNFSF10, HKDC1, LSP1, APOA4, AMN, CHMP4C, PNRC2, MGP, HADHA, GRAMD1B, BAK1, MGLL, ESCO2, TRIP11, RSU1, TNNC1,
IKBIP, CDKN2A, KLF15, RNASEL, HSP90AB3P, TUBB2B, SLCO1B7, COQ10B, PLIN2, GPAT4, SCCPDH, BAZ1A, SLCO1B3, NPR3, TADA2A, CLDN5, DNM1, DPP4, PER2, THAP12, CROT, VASH2, EAF2, RNF144A, COMT,
FST, TULP1, B2M, C1QTNF9B, HSP90B1, LPIN2, SLC71A1, AK3, TNFAIP1, MEF2C, AASS, DBF4, KRT20, ENPP3, SLC41A2, PXDC1, ACAT2, SLC25A29, RHBDF1, SLC22A5, MGST3, NLK, PEX1, FRRS1, ARRDC4,
LIPG, COL5A2, CPED1, FZD2, UBE2J1, SLC9A7, ETNPPL, TGFB3, RO60, RSPO3, SQLE, ZNF532, BLVRA, BMP5, WAPL, ARSB, SECISBP2L, GADD45B, INSIG1, F11, PARP9, SHROOM1, TENT5A, ECI2, KCNMA1,
STARD4, WDR1, UROC1, CFI, LPAR6, CDHR2, UPRT, PGM1, CABIN1, SPRY1, NR0B1, SLC4A7, CYP7B1, DUSP14, CEMIP, SAR1B, DYNC1LI1, SLC16A2, PPM1K, SCHIP1, RB1, NDFIP1, HSP90B2P, IGFBP2, CSRNP1,
SLC6A4, TGIF1, HEMK1, NRXN1, ENPEP, JPH1, CYP4B1, HDX, OSBPL6, G0S2, UCK2, PTCH1, ALDH18A1, ASB5, ACAD11, ANKRD9, DEGS1, WWP1, C8A, CNN3, TNFRSF21, ITGB2, SLC6A6, PTPRG, KDSR,
S100Z, HAO2, PIM3, FAT1, CPT1A, SSPN, IFI27L2, ACSBG2, COBLL1, ABHD12, CEPT1, CREG1, TLE1, PRKCE, CFAP100, SMARCAL1, SGK1, MAN1A1, ANXA13, ADAMTS5, AGPAT4, CHIA, PANK3, EREG, ARHGEF1,
TRPM1, SREBF2, LMO7, CHKA, SMYD2, OGDHL, FGD3, SLC47A1, UMPS, ITPR3, KCNK5, CDO1, NID1, LAMB3, AP3S2, SLC2A14, PTPRR, SLC25A25, SDC2, MYLK, DUSP8, FBXO9, PDZK1, PIK3AP1, HHIP,
CYP1A2, CSNK1G1, TRIB2, TBC1D5, PDIA4, GPRC5A, RAPGEF2, FDPS, SRSF5, TLN2, HMGCR, MYL4, BUB1, MOGAT1, CYRIA, OXCT1, BASP1
